Organism: Mus musculus
Source: Mouse Genome Informatics, Mammalian Phenotype annotations of single-gene genotypes

Genes whose perturbation gives this phenotype (16):
- H13 (histocompatibility 13): H13<tm1b(KOMP)Wtsi>/H13<tm1b(KOMP)Wtsi>
- Cbx6 (chromobox 6): Cbx6<tm1a(EUCOMM)Wtsi>/Cbx6<tm1a(EUCOMM)Wtsi>
- Ssr2 (signal sequence receptor, beta): Ssr2<tm1b(EUCOMM)Wtsi>/Ssr2<tm1b(EUCOMM)Wtsi>
- Morc2a (microrchidia 2A): Morc2a<em1(IMPC)Wtsi>/Morc2a<em1(IMPC)Wtsi>
- Xpnpep1 (X-prolyl aminopeptidase (aminopeptidase P) 1, soluble): Xpnpep1<tm1a(KOMP)Wtsi>/Xpnpep1<tm1a(KOMP)Wtsi>
- Zmynd11 (zinc finger, MYND domain containing 11): Zmynd11<em1(IMPC)Wtsi>/Zmynd11<em1(IMPC)Wtsi>
- Nsun2 (NOL1/NOP2/Sun domain family member 2): Nsun2<tm1a(EUCOMM)Wtsi>/Nsun2<tm1a(EUCOMM)Wtsi>
- Sh3pxd2a (SH3 and PX domains 2A): Sh3pxd2a<tm1b(EUCOMM)Wtsi>/Sh3pxd2a<tm1b(EUCOMM)Wtsi>
- Syt1 (synaptotagmin I): Syt1<tm1a(EUCOMM)Wtsi>/Syt1<tm1a(EUCOMM)Wtsi>
- Trappc9 (trafficking protein particle complex 9): Trappc9<tm1a(EUCOMM)Wtsi>/Trappc9<tm1a(EUCOMM)Wtsi>
- Actn4 (actinin alpha 4): Actn4<tm1a(EUCOMM)Wtsi>/Actn4<tm1a(EUCOMM)Wtsi>
- Mybphl (myosin binding protein H-like): Mybphl<tm1b(KOMP)Wtsi>/Mybphl<tm1b(KOMP)Wtsi>
- B9d2 (B9 protein domain 2): B9d2<tm1a(EUCOMM)Wtsi>/B9d2<tm1a(EUCOMM)Wtsi>
- Psph (phosphoserine phosphatase): Psph<tm1a(EUCOMM)Hmgu>/Psph<tm1a(EUCOMM)Hmgu>
- Ltap1 (lipid transport auxiliary protein 1): 4933434E20Rik<tm1a(EUCOMM)Wtsi>/4933434E20Rik<tm1a(EUCOMM)Wtsi>
- Pdzk1 (PDZ domain containing 1): Pdzk1<tm2b(EUCOMM)Wtsi>/Pdzk1<tm2b(EUCOMM)Wtsi>

Phenotype: abnormal infrahyoid muscle connection
any anomaly in the attachment of the infrahyoid muscle
Identifier: MP:0013967
Parent terms: is a abnormal infrahyoid muscle morphology
